microRNA set: CGACGCC
Species: Gallus gallus
Database: miEAA, miRBase Seed family mature

microRNAs (1):
- gga-miR-12289-3p
